# glycogen biosynthetic process

Organism: Homo sapiens
Source: miEAA, miRPathDB GO Biological process mature

microRNAs (4):
- hsa-miR-126-3p
- hsa-miR-744-5p
- hsa-miR-100-5p
- hsa-miR-184
